Spen (spen family transcription repressor)
Mus musculus, TFLink, small- and large-scale evidence

Targets (1230):
1110004F10Rik, 1700028K03Rik, 2010315B03Rik, 2210016L21Rik, 2700049A03Rik, 2810021J22Rik, 2900026A02Rik, 4930447C04Rik, 4930519G04Rik, 4933427D14Rik, 5730522E02Rik, Aak1, Abcc10, Abce1, Abcf2, Abcg2, Abhd12b, Abhd17a, Abra, Acads, Acat1, Acat2, Accs, Accsl, Ace,
Acox1, Acoxl, Acss3, Acta2, Actn3, Adam3, Adam32, Adamts20, Adamts6, Adamtsl4, Adamtsl5, Adap1, Adcy7, Adgre5, Afdn, Aff1, Aff4, Agbl4, Agps, Agrn, Agrp, Agtpbp1, Ahctf1, Ahcyl2, Aicda,
AK157302, Ak4, Akap10, Akap17b, Akap7, Alad, Aldh1a3, Aldh1l2, Aldh3a2, Alg1, Alg3, Aloxe3, Alpi, Amdhd1, Anapc10, Anapc4, Anapc5, Ank1, Ankef1, Ankle2, Ankrd16, Ankrd39, Ankrd42, Anks1b, Anln,
Ano4, Anp32e, Ap1s1, Aph1b, Aph1c, Apip, Apod, Appl2, Arap2, Arb2a, Arfgap2, Arfrp1, Arhgap31, Arhgap32, Arid5a, Arl6, Armc6, Arrb2, Arsg, Art5, Asap1, Asap2, Ash2l, Asnsd1, Aste1,
Atf7ip, Atg16l2, Atg4c, Atg7, Atp10d, Atp5po, Atp6v0b, Atrnl1, AU040320, Azin2, B3gnt9, Bank1, Basp1, Batf3, Bbs2, Bcas1, Bcat2, Bdnf, Bet1, Bicra, Bltp1, Bmf, Bmp7, Bmpr1b, Bnip2,
Bok, Bola2, Bpifb1, Bptf, Brd1, Brd2, Brms1l, Btg3, Bub1b, Bud13, Bud23, C1galt1, C2cd3, Ca11, Ca13, Cacna1h, Cacna2d4, Cacng4, Calcoco1, Calhm2, Calu, Capn10, Carmil1, Casp8ap2, Ccdc137,
Ccdc152, Ccdc171, Ccdc181, Ccdc186, Ccdc190, Ccdc38, Ccdc50, Ccdc68, Ccl7, Ccna1, Ccnd1, Ccnt1, Ccz1, Cd200, Cd300a, Cd5, Cd55, Cd6, Cd81, Cda, Cdc42bpg, Cdk11b, Cdk5rap2, Cdnf, Ceacam19,
Celsr1, Cenpt, Cenpu, Cep128, Cep41, Cers3, Cfap161, Cfap251, Cfap298, Cfap299, Cfap61, Cfap73, Cfap74, Cfap97d1, Cflar, Cgref1, Cgrrf1, Chac2, Chchd1, Chd6, Cherp, Chmp3, Chrna4, Chst3, Ciapin1,
Cib2, Cibar1, Cic, Cidea, Cilk1, Cimip2a, Ckmt1, Clcc1, Clcn7, Cldn4, Clec4b1, Clk2, Cln6, Cnga3, Cnn1, Cnot7, Cntnap2, Cntrl, Coasy, Col2a1, Col8a2, Colq, Commd3, Copa, Copb2,
Copg1, Cops5, Cops6, Cops7b, Coq8a, Coq8b, Coro1a, Coro1c, Coro6, Cox5b-ps, Cpeb3, Cpxm1, Cr1l, Crbn, Creb3, Creld1, Crispld2, Crocc, Cryzl2, Csdc2, Csgalnact2, Csnk1g1, Cspg4b, Cspp1, Ctbp2,
Ctc1, Ctdsp2, Cthrc1, Ctnnd2, Ctsc, Ctse, Cul2, Cux1, Cwc22, Cxcl16, Cxcl5, Cyb561a3, Cyb5r1, Cyb5rl, Cyp2j6, Cyp2r1, Cyp4x1, Cyp7b1, D130043K22Rik, D430041D05Rik, D5Ertd579e, D830039M14Rik, Dab1, Dab2ip, Dap,
Dapl1, Dapp1, Dazap2, Dcdc2b, Dclk1, Ddr1, Ddt, Ddx1, Ddx27, Ddx4, Ddx46, Ddx60, Des, Deup1, Dgat2, Dgcr6, Dgki, Dhodh, Dhx29, Dhx37, Dio1, Disp1, Dlat, Dlc1, Dlgap2,
Dlgap5, Dmpk, Dmrt1, Dmrt2, Dmxl1, Dnaaf6, Dnah14, Dnai3, Dnajc15, Dnajc19, Dnajc24, Dnajc30, Dnal4, Dner, Dnmt3a, Doc2a, Dop1b, Dot1l, Dph1, Dpp7, Dpy19l1, Dpysl4, Dpysl5, Dram1, Dsc1,
Dscaml1, Dsp, Dst, Dstyk, Dtx3, Dusp11, Dusp13, Dusp2, Dusp4, Dux, Duxf4, Dxo, Dync1h1, Dync2h1, Dyrk1b, Dzip1l, E030030I06Rik, Ear6, Ebag9, Ece2, Echdc2, Eef1akmt4, Eeig2, Egln1, Ehd2,
Eif1b, Eif2b4, Eif3b, Eif4g1, Elavl2, Elk4, Eln, Elp2, Enah, Epn2, Eps8, Epx, Eri2, Erich5, Exo1, Exosc3, Eya4, Faap100, Fah, Fam114a2, Fam131b, Fam13a, Fam241a, Fam43b, Fam81a,
Fam98b, Fam98c, Fanca, Fat1, Fbf1, Fbh1, Fbln1, Fbp1, Fbxl8, Fbxo11, Fbxo31, Fbxo6, Fbxo9, Fbxw10, Fbxw2, Fchsd1, Fcsk, Fer1l4, Fer1l6, Fetub, Fez2, Fgd2, Fgf18, Fgf4, Fgfr1,
Fgfr2, Filip1, Filip1l, Fkbp14, Fkbp3, Fkbp8, Fli1, Flt4, Fmnl1, Fn1, Fn3krp, Fndc7, Foxr1, Fpgs, Frmd4b, Fstl5, Furin, Galk1, Galk2, Galnt13, Gas1, Gas2l2, Gatm, Gcnt7, Gdpd4,
Gem, Gfra1, Gga3, Ggta1, Ghdc, Ghrh, Gimap1, Gins1, Gjb4, Gldc, Glp2r, Gls, Gm10295, Gm10447, Gm10837, Gm16968, Gm20422, Gm21961, Gm2381, Gm26965, Gm28038, Gm28778, Gm3625, Gm37988, Gm42669,
Gm43738, Gm6871, Gm7324, Gmds, Gne, Gng7, Golim4, Gpa33, Gpaa1, Gpatch4, Gpld1, Gpr142, Gpr160, Gpr83, Gpr85, Gprasp1, Gpt2, Gramd1a, Grb7, Grem2, Grep1, Gsdmc, Gspt2, Gstm7, Gstp1,
Gstt3, Gtf2h4, Gtf2ird1, Gtpbp2, Gtsf1, H2-Eb2, H2ac1, H2az2, H3-3a, H4c1, Hacd4, Hacl1, Hcfc2, Hcn2, Hddc2, Heatr5b, Hectd3, Hecw2, Hells, Hepacam2, Herc2, Heyl, Hhatl, Hjurp, Hk1,
Hkdc1, Hmgn2, Hmox1, Hnrnpf, Homer2, Hps3, Hs3st2, Hsd17b14, Hsf4, Hspa14, Htatip2, Ice1, Idh3a, Ido1, Ido2, Idua, Ifnl3, Ift22, Ift46, Ift54, Igf2, Ikzf3, Il10ra, Il21, Il34,
Il6st, Il9r, Ilf2, Inhca, Ino80b, Inpp4a, Inpp5e, Insc, Ipo8, Iqce, Iqcm, Isca1, Itgbl1, Itih3, Itih4, Itm2b, Itpa, Itpkc, Itprip, Ivd, Jak2, Jak3, Jmjd1c, Kank3, Kat6b,
Katnal1, Kazald1, Kbtbd4, Kcnab2, Kcnb1, Kcnq2, Kdg4, Kdm4a, Kdm4b, Keap1, Kif13b, Kif24, Klc1, Klf3, Klrh1, Kntc1, Kpna6, Kpnb1, Krabd3, Krt81, Krt87, Krtap10-29, Krtap26-1, Krtap4-24, L3mbtl1,
Lag3, Large2, Lasp1, Layn, Lbp, Lce1j, Lgals3bp, Lgals4, Lhfpl6, Lhpp, Lhx3, Lhx9, Lig1, Lig3, Lin54, Lin7b, Lipa, Lmntd1, Lpar1, Lpcat3, Lrch3, Lrit3, Lrp5, Lrpap1, Lrrc28,
Lrrc4, Lrrc46, Lrrc52, Lrrk2, Lrrtm4, Lsm2, Ltbp4, Lvrn, Ly6e, Lyg1, Lyl1, Lypla1, Lztfl1, Lzts1, Magi3, Manba, Maoa, Map1b, Map2, Map2k2, Map3k1, Map3k7, Marchf8, Mars1, Matk,
Mbp, Mcc, Mcee, Mcm10, Mcm3ap, Mcm8, Mctp1, Mdm2, Mdm4, Mdp1, Me2, Mecom, Med13l, Med28, Med29, Megf8, Mei4, Meis1, Meis2, Metap1, Metap1d, Mettl17, Mettl25b, Mettl5, Mfap3,
Mfge8, Mgat4c, Mical1, Mical2, Mideas, Mif4gd, Minar1, Mindy1, Mknk1, Mmp19, Mnd1, Mns1, Mphosph10, Mpzl1, Mroh8, Mrpl15, Mrpl23, Mrpl32, Mrpl42, Mrps21, Mrps7, Msl3l2, Msrb3, Mtarc1, Mtarc2,
Mtch1, Mtcl1, Mtmr3, Mtrex, Mtrf1l, Myb, Mybl2, Mybpc2, Myl7, Mylk4, Myo10, Myo18a, Myo1b, Myo1f, Myo3a, Myof, N4bp2l2, Naalad2, Naf1, Nagpa, Napa, Nav2, Nav3, Ncald, Ncapd2,
Ncaph, Ncdn, Ncstn, Ndfip2, Ndst3, Ndufc2, Ndufs3, Nek11, Nek3, Nemp2, Neurod6, Nexn, Nfatc2, Nfia, Nfkb1, Nhp2, Niban2, Ninj1, Nme7, Nnmt, Nos1, Noxa1, Npdc1, Nphs1, Npl,
Npr2, Nr1i3, Nr5a1, Nrg2, Nrxn1, Nsa2, Nsf, Nsun5, Nt5dc1, Nt5el, Nubp1, Nubpl, Nudt17, Nup210, Nup214, Nup35, Nup42, Nup62cl, Nup85, Oasl1, Obsl1, Ociad1, Olfm4, Onecut1, Oplah,
Oprk1, Ormdl1, Osbpl1a, Osbpl9, Osgin2, Otud6b, Oxld1, P2rx2, P2ry14, P3h1, P4ha3, Pabpc4, Paf1, Pag1, Pak2, Pakap, Palm3, Panx3, Paqr3, Pask, Pbx2, Pcbp3, Pcdh1, Pcdha4b, Pcdhga7,
Pdcd2l, Pde4b, Pde4d, Pde9a, Pdhb, Pdhx, Pdp1, Pdss1, Pdzd7, Pex11a, Pex3, Pex5l, Pex7, Pfas, Pfkp, Pgbd1, Phactr2, Phf1, Phf13, Phox2a, Phrf1, Phyhd1, Pias3, Pih1d2, Pik3cb,
Pik3cg, Pik3ip1, Pilrb2, Piwil1, Pkia, Pla2g6, Plac8, Plcb1, Plcb4, Plcl1, Plec, Plekhb1, Plekhg5, Plet1, Plxnb2, Pms1, Pnisr, Pnkp, Pnpla7, Pogz, Pold2, Pom121l12, Postn, Pou2f1, Pou6f1,
Pphln1, Ppil1, Ppip5k2, Ppm1n, Ppp1cb, Ppp1r16a, Ppp1r16b, Ppp1r21, Ppp2r1b, Ppp4r1, Ppp5c, Pptc7, Prcd, Prdm1, Preb, Prim2, Prima1, Prkcz, Prmt7, Pros1, Prox1, Prox2, Prrc2a, Prune1, Psd2,
Psma5, Psmd12, Psmd14, Pstpip1, Ptbp3, Ptcra, Ptges3, Ptgs2, Ptpn18, Ptpn23, Ptpn9, Ptprg, Pts, Pum2, Pxylp1, Qtman, Rab11b, Rab12, Rab18, Rab3gap1, Rab3gap2, Rab44, Rab7b, Rabgap1, Rabgap1l,
Rad51ap2, Ralgapa2, Ranbp1, Rapgef1, Rasgrp3, Rasl11a, Rasl12, Rasl2-9, Rassf8, Rb1cc1, Rbak, Rbbp6, Rbis, Rbm43, Rbm5, Rdh14, Rdm1, Recql, Rexo5, Rfesd, Rhbdd3, Rhd, Rhno1, Rhobtb1, Rhoc,
Rhof, Ric1, Rida, Rmc1, Rnasek, Rnf114, Rnf166, Rnf168, Rnf20, Rnf212, Rnf26, Rnmt, Robo3, Rora, Rpf1, Rpl21, Rpl23a, Rpl3, Rpl5, Rpn2, Rps19bp1, Rps20, Rps8, Rptor, Rpusd4,
Rrbp1, Rsrc1, Rsrc2, Rtbdn, Rtel1, Rusc1, Rusc2, S100a8, Safb, Samd8, Sass6, Scg3, Sco1, Scp2, Sct, Scube1, Sdhaf4, Sec61a2, Secisbp2l, Sema5b, Sema6c, Serinc1, Serpinb6d, Serpine2, Sfi1,
Sft2d1, Sgk2, Sgms1, Sh2d6, Shank1, Shroom3, Sidt2, Sirpa, Sla, Slc13a4, Slc17a6, Slc17a8, Slc18b1, Slc19a1, Slc22a15, Slc22a20, Slc25a1, Slc26a5, Slc2a12, Slc30a2, Slc35b1, Slc38a3, Slc39a6, Slc6a12, Slc6a21,
Slco2a1, Slitrk3, Slitrk5, Smarcd2, Smchd1, Smco2, Smg6, Smg8, Smim1, Smim14, Smim19, Smim24, Smok2a, Snap47, Snapc4, Snrpg, Sntg1, Snx17, Snx7, Socs2, Sos2, Sp140l2, Sp2, Spag1, Spag6,
Spata2l, Spata7, Spats1, Speg, Spg7, Spice1, Spink2, Sppl2a, Sppl3, Spsb2, Sptan1, Sptlc1, Sqstm1, Srgap3, Srp72, Srpk1, Srrm2, Ssbp1, Ssbp3, Ssc4d, Sst, St3gal5, St7, Stard3nl, Stard7,
Stau2, Stk11ip, Stk3, Stk36, Stoml1, Ston2, Strip2, Stxbp1, Sulf2, Sult2b1, Sumf2, Sun1, Svil, Syce2, Syk, Syncrip, Synj2, Synj2bp, Synpo, Synpo2, Sys1, Syt11, Syt12, Syt4, Syt8,
Taf10, Taf8, Tango2, Tapt1, Tars2, Tbc1d9, Tbc1d9b, Tcf25, Tcf4, Tcf7l2, Tcl1b2, Tcof1, Tedc2, Tekt3, Ten1, Tenm2, Tex26, Tfam, Thsd1, Thsd4, Timm21, Timm8a2, Timp3, Tle2, Tlk1,
Tln1, Tm2d1, Tm4sf5, Tma16, Tmbim4, Tmbim6, Tmcc1, Tmco1, Tmem117, Tmem132b, Tmem132c, Tmem132e, Tmem140, Tmem14a, Tmem177, Tmem208, Tmem219, Tmem229b, Tmem237, Tmem260, Tmem271rt, Tmem62, Tmem89, Tnfaip1, Tnfaip8l3,
Tnfrsf13b, Tnni3, Tnr, Tnrc18, Topbp1, Tor1aip1, Tpd52, Tpm1, Tpst2, Tradd, Traf3ip3, Traf5, Traj53, Trak1, Trim23, Trim68, Trip4, Trmt13, Trmt2a, Trmt6, Trpc2, Trpm1, Trpm5, Tsen54, Tsn,
Tspan2, Ttc14, Ttc22, Ttc23l, Ttll10, Ttll12, Ttyh1, Tuba8, Tubd1, Tubgcp6, Tufm, Tulp3, Tusc3, Tut4, Twf2, Txn2, Txnrd2, Ube2l6, Ube2m, Ube3a, Ube3d, Ubqln4, Ubr1, Ubr4, Ubxn10,
Ubxn2b, Ufd1, Ufl1, Uggt2, Ugp2, Ugt1a10, Usp21, Usp4, Vamp2, Vangl2, Vars2, Vdac1, Vegfc, Vezf1, Vmp1, Vps37a, Vps39, Vps45, Vps50, Vps51, Vsig10, Vwa5b1, Vwde, Wbp11, Wdfy2,
Wdpcp, Wdr62, Wfdc3, Whr1, Xbp1, Xpr1, Xrn1, Xylt2, Yae1d1, Ythdf1, Zbtb45, Zbtb7b, Zbtb7c, Zc3h7a, Zc3hc1, Zcchc14, Zcrb1, Zdhhc23, Zdhhc24, Zdhhc7, Zfp105, Zfp113, Zfp120, Zfp184, Zfp26,
Zfp266, Zfp383, Zfp454, Zfp560, Zfp61, Zfp612, Zfp637, Zfp646, Zfp648, Zfp652, Zfp668, Zfp68, Zfp787, Zfp799, Zfp82, Zfp866, Zfp867, Zfp87, Zfp940, Zfp942, Zfp975, Zfp982, Zfyve1, Zkscan5, Zkscan6,
Zmym1, Zmym5, Zmynd15, Zscan5b, Zswim9
